GO term: negative regulation of insulin secretion
Species: Caenorhabditis elegans
Database: Gene Ontology annotations
Description: Any process that stops, prevents, or reduces the frequency, rate or extent of the regulated release of insulin.
Identifier: GO:0046676
Synonyms: down regulation of insulin secretion; down-regulation of insulin secretion; downregulation of insulin secretion
Parent terms: is a negative regulation of protein secretion; is a regulation of insulin secretion; is a negative regulation of peptide hormone secretion
Regulates: negatively regulates insulin secretion
Aspect: biological process
Evidence codes: IMP mutant phenotype

Genes annotated directly (1):
- pag-3 (Zinc finger protein GFI1 homolog pag-3): involved in, IMP PMID:19343207
